Organism: Homo sapiens
Source: Harmonizome dataset ENCODE Transcription Factor Targets (part 2 of 4)
Set type: transcription factor
Association: target gene-transcription factor associations by binding of transcription factor near transcription start site of gene
Measurement: transcription factor DNA-binding by ChIP-seq

Genes, continued:
PATJ, NUMA1, MEIG1, PEX13, BCLAF1, JMJD7, ATG4B, MTHFD1, COPS5, LUZP6, MCM7, CEP44, CREB3L1, PDGFB, ATG16L2, CISH, FAM168A, DNAJC27, LOC285626, PALMD, MUL1, DELE1, FNDC7, NRG1, ADIPOR1,
DDR2, LOC100505835, EIF2S3, PI4K2B, AKAP9, FAS, PFN4, HELB, HMHB1, MBTD1, OR3A4P, CNOT1, KRTAP4-6, PPIL4, CPB1, EFHC2, CFL2, EMC2, FNDC3B, GNG4, DLG5, DOP1A, PACRG, POU2F2, IKBKB,
LDB1, LOC100134868, NDUFA3, DNAJB2, RACGAP1P1, CCDC85B, ADGRV1, CENPF, C20orf96, LRRC39, CHD9, CSPP1, MMP12, P2RX6P, HOTTIP, AKR1B15, HMCES, DCP1A, RAVER2, PRECSIT, BANF2, MATCAP2, COL14A1, MIR301A, DKFZP434J0226,
MAF1, FERMT2, MICU3, ERICH6, KLHL33, MAGEL2, PHLDA1, LUZP2, ENKD1, ALDH1A1, CADM2, FBXL13, MARCKS, ATG7, LSP1, HTT, ATP1B3, GIMAP7, MBNL1, CYP2R1, HNRNPDL, OTULINL, PDE1A, NKAPD1, ANKAR,
KLHDC4, HMG20B, NR3C1, LSM12, FBXO4, FOXL1, PRKG1, CITED4, FCGR1A, DSN1, DNAJB3P, CALR3, ASIC5, IRF4, APOL2, MRPL54, RAB29, CSNK1E, PRR13, NTN3, RDX, CDPF1, LINC02693, OSER1, CS,
MIF, NIPSNAP3B, ACAT2, PLD2, RFX7, NLRP14, PPP5C, AHI1, EML3, DMRTA1, PDK4, COG6, LDB3, LOC284023, HMGN3, CCR9, KAZALD1, MIR4439, NADK, INSL6, ANKLE1, NRXN1, CDYL2, DOCK1, PPP6C,
PPP1R27, AKIRIN2, MIR3130-2, DLK1, NDUFA12, THAP12, BRCA1, ISCU, MAGT1, MIR934, DAB2, DNAJC2, FAM3B, PIAS3, MINPP1, FOXI3, CCDC121, NMUR2, OLFML3, PRICKLE3, PSD, IPO8, PHLDA3, BANP, CSRP2,
CCDC68, ANKRD50, PIAS2, CD226, CALM2, IGF2BP3, NT5E, PAK4, C4BPB, KTI12, LAMA2, C3orf49, MTHFD2, RBBP6, AQP5, BAIAP2, FAH, CROCCP2, ADTRP, SELENOH, CTSL, ACOT11, GFI1B, EFNA4, ARFGAP2,
MAP4, IGFBP7, H4C7, PLAAT4, GRK6, CCDC89, NDUFAF1, NUBP2, EFCAB11, CD7, C20orf203, CCT2, OSCP1, PRPF40A, ALDH1B1, MFAP3L, PAPOLG, PDIA5, MGLL, IL3RA, LZTFL1, ADAR, DIABLO, SACK1E, CIDEB,
ARSG, ABCF1, IGSF5, ATG3, BCO1, CYB561, ARMCX5-GPRASP2, DYRK1B, PRKDC, MMS19, CEP19, LYPD2, ARSH, FRAT2, PFDN4, HUS1B, CHRNB3, FTSJ1, CD83, LOC100240734, PSME1, OPHN1, UQCC4, DDB2, PRSS22,
GADD45A, MFAP5, POLDIP2, C2CD3, DHX58, MFSD1, LINC00482, LEPROT, HNRNPA0, B3GALT1, KCNJ11, MIR4472-1, MIR320B2, KANSL3, OR4S1, ATP6V0C, DCAF11, PIPOX, IL17RC, GLYCTK, LOC100505795, HNRNPA1, CFAP97, HPGDS, KDM8,
GALNT1, DDX11, INTS1, ADA, PEX11G, H4C16, KCNS1, ARHGEF11, CNGB1, RBBP5, CCDC22, COL5A1, NRIP1, GATA1, GANC, LARP1B, LOC286059, CDK5RAP1, ATG9B, EIF4EBP1, MAP1LC3B, MOB1A, MIOS, PCGF6, NOS3,
CAPZB, MADCAM1, MIR4716, DIXDC1, EFCAB14, FAM8A1, PHF8, HDIP1, ARF6, GFI1, GRIK1, LOC81691, PGAP3, OARD1, HIP1, MMP7, LOC220729, ING2, ABCD1, MIR4257, MIR3148, FBXO41, DOLK, CMC4, CA11,
ANKUB1, NES, MEPCE, PDCD10, FABP5P3, HTR2B, ACSL1, HMGB1, CES1, MIR570, DPF3, EIF4A1, CCL8, CCDC191, MFGE8, CDC42SE1, AGTPBP1, PCGF2, NOA1, LOC647323, HCG25, GALK1, KDM2A, ACTG1, LINC01587,
FBLN5, PCMT1, COL16A1, PARP9, HOXA13, EXOSC10, OR8G5, PRKAR2B, H2BP2, EEPD1, DSC3, MTX2, POMT1, ATP9A, MIR639, ANAPC7, RAPGEF6, NOP56, NUDCD1, PRUNE2, LAYN, MAPK13, NDUFA5, EIF3L, KIT,
P2RY2, PURG, CCDC137, PCNA-AS1, NUDT14, COL4A5, PLEKHA4, REEP5, FICD, MIR2117, POMC, CFAP141, ANTXR2, KLK8, NBPF7P, ANKS1B, MIR17, MIR302B, MIR4325, SLF1, CBX5, NT5DC3, FCRLB, PKM, KCTD9,
ACSL3, MRPL10, GPR3, RBM28, PI16, CRB3, FGGY, LOC645513, DCAF7, GTSF1L, ERMN, KCNJ13, HEBP1, DHX15, LOC400620, IFI35, P2RY1, CAVIN3, MSTO2P, FIGNL1, ATP8A2, AP2A1, OR4C16, CLK4, PRRT3,
LY6H, GRHPR, RAD51D, EFNA2, GABRA5, PSMC5, PSMA3-AS1, FSIP1, CCDC146, GPR35, OR1L8, INTS6L, MRGPRX1, PCCB, NFIL3, OLA1, MS4A6A, MSTO1, MGC27382, NCLN, HAUS1, MIR146B, ATP1A1, CES1P1, EIF5B,
HNMT, CXCL8, CRY1, POT1, AKR1A1, LCMT1, PPARD, MIR1293, CCDC82, RFESD, PCIF1, FAHD2A, ANAPC1, GALC, ANTXR1, ODAM, CDC25A, GAS2L1, GOSR2, CPNE2, PHOSPHO1, LETM1, KIF3B, BFAR, NR4A2,
ANKRD42, FAM110D, CENPI, CFL1P1, ATP2A3, CYBRD1, KCNK15, PGK1, CLTA, FPR1, HCFC1R1, COPG1, PSAT1, BEST4, MED20, FANK1, TOGARAM1, AP1S3, AHCY, GTF2A1L, LAP3, F8, LSM4, KLHL7, HAUS4,
MIR451A, CES4A, CPQ, DDX49, ADAM1A, DDB1, CIMAP2, DUSP7, ERMARD, F2RL2, COL6A4P1, FAM86EP, LOC100630923, JAK1, PICSAR, FTLP10, CEACAM3, INPPL1, NHLRC1, BDKRB2, MST1R, DPH3P1, GNB1L, CDH6, LOC100507577,
CUEDC2, LSMEM1, MCOLN3, PWP2, HSPA14, IRF5, MIR3973, NOL10, KBTBD7, ITM2B, KRTAP10-4, DYNC1H1, LAPTM4A, PLA2G7, CCDC106, KCNE2, OR51I2, MIR34A, DOK3, MAN1A2, PLCXD2, ARHGDIB, G2E3, MYC, DIS3L2,
HELQ, AMZ1, ABHD18, ATL3, CUL4B, ACACA, CDC37, PTPRF, DRAM2, GREB1L, CREB1, CAP1, CCDC57, RBM17, EPS8, NAA38, CCT8, ATOSA, DRG2, LUC7L, KLKB1, CCNL2, HCN1, LCN8, BMPR2,
FAM177A1, CBY3, FKBP15, HNRNPH2, KIR3DL3, GLIPR1, PCARE, MED15, RDH16, MIR4784, CSTF2T, FLRT2, LILRA2, MIR941-3, LPP-AS2, FGF9, IBTK, CST6, LYAR, IAPP, IL10RA, DLG1, PIGX, DIP2C-AS1, HMX3,
NCDN, AGMO, ASAH2, JADE2, LOC100505666, CDKL3, CNTN4, MARS2, CAPG, ATP5F1A, LOC400654, FXR2, LOC100128176, POGZ, NALF1, PSMA6, CYP7A1, FOXN1, AGA, KLHL5, COBLL1, ICA1, BMX, MAPKAPK2, DDX3X,
DOCK11, MIR3924, KEAP1, PPP3CB, RAPGEF5, ISCA2, LOC100507389, GGCX, LOC100506474, PRAF2, DHX40, GBA2, LOC283731, MAP6D1, MAP2K2, GPER1, PPIC, TENT5A, ANKRD24, KBTBD12, NOL6, PDK3, CRTAP, CR1L, GIMAP5,
LOC441204, GPR153, DRC10, NPR1, ADAM17, MEF2B, TRMO, LSM1, NUDCD3, GNPAT, MDK, DNAAF1, ENTPD7, EPHB6, COX10, PITX3, FIRRM, MED21, EIF2S1, CCDC18, MARCHF5, FMO9P, CUL4A, GLCE, NEAT1,
CD46, CIRSR, MGA, RAD52, IL27, PITHD1, CCDC66, CACNA1F, FSAF1, ARHGEF12, OSBPL9, GTF2H5, HLX, GGPS1, ARL3, ITLN2, HMBS, CD2AP, DCBLD2, DNAH14, PI4KA, GAGE10, BRSK1, CXCL14, ERO1A,
DAZAP1, NAPEPLD, MYCN, CNN2, CNOT8, CEACAM4, PSME3, PLAC8, DORIP1, ANKRD45, MIR141, FBXO36, ERICH4, REL, CCL18, DR1, MIR1298, PTMS, IPO9, MXD1, NDUFS7, ERLIN2, PCDHB14, LRRC3, NCOA7,
MOB2, ACTR3C, GRB2, ABCC3, LACTB2, KRTAP3-1, MIR23C, CNIH3, OSGEPL1, PIEZO2, DHRS9, PLA2G2C, AKIP1, BRSK2, RAB4A, DPH2, MGME1, ABCC10, CENPC, NXT2, CRACR2A, LBX2, ARB2A, FXN, PRDX6,
C22orf46P, PIGA, RABIF, IPO7, NRIP3, AVL9, CALHM5, SPMAP1, MGARP, GNPTG, EFCAB6, AQR, MBLAC1, NOD2, POLR3C, LINC02716, DCAF17, CEP135, PCGF1, NSL1, C2CD4A, MIPEP, FAM111B, ATG2A, NAAA,
HERPUD1, COBL, HEXIM1, ERCC6L2-AS1, ATP6V1E1, PRSS12, EGR1, PPT1, CCDC39, DRC9, PDPN, MRPS23, AHSA2P, LMBR1, IFI27, KHDRBS3, CLNS1A, GSDMA, PLLP, PFDN5, DNAAF11, HIRIP3, CKLF-CMTM1, ILRUN, OR10A5,
MIR4691, ARMH3, GALNT7, IGF1R, BCL9, RASSF4, EDF1, L3MBTL2, BAGE2, RAET1E, MIR215, BDNF-AS, CLEC12A, CLDN4, KRTAP5-10, PTPN22, H1-6, LINC00235, DDX24, EED, RTL8A, PIK3R6, DDOST, BLOC1S3, RABL6,
POP7, MTMR6, ACTR10, LAX1, ALOXE3, EEF1D, FASTKD1, ANGPTL4, MANEA, JPH2, FRS2, PSMC1, GPR148, MAP7D1, OR52I1, POU2F3, DPP8, HADH, NEK7, MIR4651, CRAT, CALN1, ATG4C, EPOR, BBS4,
KAT6A, LINC00470, LINC01148, P3H4, CHSY1, CWF19L1, RAP1GDS1, EVI2B, ATXN2, GK2, BLOC1S5, LOC100272217, MIR4479, H2BC9, MICOS10-NBL1, PARD6B, FRG1BP, MIR2116, OR2AE1, MIR19B2, ALDH2, LOC100506469, PRKAA1, CIAPIN1, MYLK3,
LENEP, ZNF473CR, MAPKBP1, RARS2, NPEPL1, GATM, RAB27A, GYPE, IQGAP2, CPN1, CBX8, FGF12, ANGPTL3, ATXN7L3, POLR3F, FBXL19-AS1, FTL, ARSB, B3GNT9, ASPDH, KCNQ5, IL2RA, ILK, LRP5, PTGFRN,
ARPIN-AP3S2, ITPKA, H2AZ1, MPPE1, DECR1, KCNA7, NFU1, CNOT7, FEN1, EME1, LOC730159, MBL2, BBS10, KLHL24, APOBEC1, LETM2, RBMXL1, LSR, DLAT, PCDHGA1, COMT, BCL2L2-PABPN1, DDX18, PDHA1, GPR174,
GBGT1, PRIMPOL, PLEKHG4, CACTIN, P2RX6, IGLL5, MIR3688-1, CLCN1, PARP11, MTDH, UTP25, CEP41, MRPL42, EGFR, MIR3935, AMPH, PPP1R3F, ACBD5, CPEB1, UTP4, PDE11A, PLEKHF2, DNAI7, MTBP, PKN2,
MFN2, CPLANE1, MLXIP, LOC284009, ERI3, MORF4L1, CNOT11, PSMD3, HPF1, MIR591, MIR30C1, LASP1, MXD4, ADCK2, MAN1A1, CCM2, KIF1B, ANKRD18B, ENOX1, ENTREP3, PIGB, H2AC14, PABIR1, HACD1, MTR,
ATP5MF-PTCD1, KRTAP4-11, MT1B, ATG2B, BAP1, CHRNA7, KCNE1, LRRC8E, COMMD3-BMI1, IRX2, MIR4647, ETFDH, BMP6, PML, MDM2, MCM3, MIR663A, LDLR, GPATCH2, LGI2, C10orf90, CPS1, PEX12, FETUB, CCDC102B,
MYOD1, ARHGEF1, EPB41L4A-AS1, PHRF1, EIF2A, BDH1, NIBAN2, APP, GUCD1, PKIA, GIMAP1, ATP9B, RASD1, MLLT1, HIBADH, ANKRD1, HIPK3, GFOD2, PPP6R1, PPM1A, CCDC157, MIR381, DENND3, LINC00189, PFAS,
LIN52, GNA11, LNX2, LINC00323, C2orf69, IRF6, EXOSC3, MIR4678, PEAK1, CCDC86, NMRAL1, FAT1, PHOSPHO2-KLHL23, NFKBID, NCAPG2, ARAP2, ECI1, COMMD9, SPACA9, OOSP2, MIR27A, PBX3, HSH2D, MIR100, NBN,
CELSR3, GOLGA8B, C1QTNF1, BCRP2, MARVELD3, PDPK1, LMO4, IKBIP, MIR4287, CLCN2, GIMAP6, PROB1, GXYLT2, ACSM4, APPBP2, CERK, MAML2, GRK3, ARK2N, GLO1, GSTZ1, PCDHB3, GBA1, PTPN23, SHLD1,
MIR199A1, EIF2B4, CHST14, MIR490, PLCD1, BAZ2A, MCM10, FANCD2, NDUFV3, BTG2, NHSL3, IFIT5, E2F8, CUL5, MAGEB1, DROSHA, DGAT2L6, LRRC26, MRPS11, CRH, MYOM1, MMGT1, NR2F1, HFE, LAMP1,
H2BC18, PHC3, RANBP10, PLEKHA7, CLPTM1L, PREP, AADACL2, HSD17B10, COA8, MOSPD1, PLA2G12A, IQCF1, MPZL3, EPHB3, RUMY2, FAM78A, RAC3, PRDM10-DT, MARCKSL1, ATXN2L, GRM4, DCPS, FAAH2, MIR608, IER3,
CEACAM19, POFUT4, CLINT1, LOC100507634, MIR1295A, MDH1, HK3, GGA2, CLK1, NKD2, MIR210, PLEKHM2, GRM2, DNER, DONSON, LOC727710, GTF2H4, REXO2, ADAM23, PTP4A1, DRD3, H3C4, MIR1281, H3C3, FAM171B,
PLCB1, NBR1, CACUL1, WASHC5, RBMX, RTL6, GFPT1, LPL, LOC145837, PFKFB1, MRPL51, RAB31, CCDC102A, PDAP1, PHB2, NEK6, OR4X1, PREPL, KAT6B, CFAP107, DUSP18, IRF2, MRPL28, IRAG2, LINC00488,
ENTPD3-AS1, CCDC170, EXOSC8, KHDRBS1, IMP4, MIR4693, MIR3610, BPIFB1, PLD4, PRPSAP2, OPN3, PSIP1, DGKE, PON3, FAM53C, KRT2, QRFP, PMEL, NACA4P, KIAA1549L, IFIT3, MKNK2, POLG, GLI3, MYH1,
KIF20A, RETSAT, GGA3, NBR2, C2CD2, AMOTL1, PSMD6, DCLRE1B, CYTIP, LINC01555, ARHGAP32, C1QC, AKR1C1, LARS2, NUP62, KLHL22, MAFA, MRPL55, ARID4B, RBIS, FERRY3, GK, MSRB3, MROH6, HYCC1,
GLA, NUP43, CXCL11, MPG, NUCB1, C6orf47, GPR137B, GPR180, NUDT4, AKT1, DFFA, FOXB2, PRKCI, CDS2, MIR7-3, H2BC6, MIR548N, MRPL14, MIR629, LTA, CA1, MTMR4, CD151, POC1B, PJVK,
CD160, BRPF3, LAPTM5, MSGN1, LIMD1, PLCH1, CCDC71L, NDUFA7, TMT1B, PIAS1, BTD, MFAP2, RUBCN, OR9G4, RALGAPA2, CYP26A1, DNAJC12, LY86-AS1, HS3ST1, AP3S1, CHIC2, RAB11FIP3, C15orf61, PSMC4, WASHC3,
MCM8, CBX6, DGKB, KREMEN2, MIR1292, RBM4B, ACAT1, MYH16, RCAN3, METTL5, FAM171A2, KLK12, ARID1A, C1QBP, MITD1, GGN, OTUD3, ITGA6, B3GAT2, MTUS1, ME2, LDB2, EDDM3B, CDKN1B, KLF13,
NPHP3-ACAD11, L2HGDH, APH1A, PHF1, B4GALNT1, CAMKMT, ANGPTL5, ARL8A, LOC100288069, ACTN4, CCDC148, PDGFRL, PCCA, BRD7, NOTCH2, MIR933, RABAC1, OSTC, MIR4720, AMMECR1, FCRL4, CRELD1, NSMF, DNAJC18, CACNA1S,
DAP, EXD3, QPCT, ANGPTL1, CDH24, NEK11, ACAD9, BBS9, LLGL2, GHDC, MIR1538, KCNK4, CDC25C, FOXM1, CABLES2, PTPN12, COA4, MIR759, BTAF1, MICALL1, MRPL45, LOC643733, PLA2G15, LOC100130950, CD300LF,
RBMX2, ESCO1, PRRX1, PIKFYVE, IFT172, GCAT, PCDH10, OR5M11, FABP1, PRPF39, H2AC18, C19orf25, LRBA, RAB33B, HIF1A-AS2, NFKBIL1, PDLIM5, ADPGK, NFE2L2, ERCC2, DHRSX, PRR12, ISOC2, CSNK1G1, CADM1,
LOC401010, MT1E, GTF3C5, C22orf39, CDKN2B-AS1, SPOUT1, NOTUM, OLIG3, C8orf58, GSTM4, HSD17B12, PRPS1L1, PRRC2B, RDH14, GPR63, CALHM4, PRSS53, PAF1, GABARAPL1, CDCA4, ETHE1, MIR7-3HG, CCDC50, PXYLP1, HAUS2,
RCBTB1, IL12A, NOTO, ASPM, KIR2DL3, MRPL52, CCNC, MAT2B, BLOC1S1, NSRP1, GPC6, EEF1G, CNN3, ANTKMT, REST, LINS1, DNMT3B, EHBP1L1, PBK, C1orf105, GEMIN4, NOP14-AS1, RAB43, PNPLA6, GALNT6,
AUP1, MPC1, NETO2, ATOH7, MMP20, POLR2K, MAT2A, HNRNPUL2, DDX23, MIR4518, GSK3A, AURKAIP1, MIR214, CUEDC1, LYST, ETV2, HSPA12A, EZH1, NTPCR, PRICKLE4, CRELD2, HSF2BP, RAD21, CINP, LINC00596,
DPH5, NAA35, PUM3, RAB4B-EGLN2, NR4A3, PRODH2, AGT, CAPN15, NUTF2, KDM6B, ACSF3, BIRC5, BLNK, LGI3, AURKB, HSPB2-C11orf52, MIR647, MAB21L1, CDC6, KCTD3, WDCP, ANAPC4, AADACL4, IHH, ATP6V0E1,
ABCG1, LIN37, PAQR3, AIDA, FAM114A1, BSPRY, BRI3, CYP3A43, BFSP1, COL27A1, POC1B-GALNT4, NCBP2, IMPG1, E2F6, MIR423, NAP1L6P, CRYAA, NLRC4, COG7, HPS4, POPDC3, PNPLA7, MRC1, POLA2, PKD2L2,
CTSO, KCNC3, NUDT13, OR1N2, GALNT5, CHCHD2, FBXW5, DDX59, NUP205, KCNJ2, ASCC1, LRRC25, ACSS3, LRPPRC, NPTN, ECT2, ABCA4, LUC7L3, GOLGA4, CRB2, GPR183, DSEL, PTPRD, MIEN1, CFAP20DC,
PDS5A, DCST1, LRIF1, MIR300, PSMG1, ETS2, POLR1D, KDM5A, FAT4, IL7R, PPIB, MIR4435-2, FAM161A, CFAP299, C10orf71, PCAT4, KIFC1, MIR4535, RDH13, HPS1, KRT1, VXN, MS4A7, DUSP28, MSH5,
ASXL2, NAE1, PLP2, DOT1L, ATOH8, CDC73, KLRA1P, MOB3B, D2HGDH, MAP1A, IBA57, DNAH5, NCAPH2, MCM3AP, FOXJ3, WDR97, BAG3, SRARP, PGBD1, DHDDS, RDH12, CDC34, NUDT6, KLHL1, H2BC17,
CCNDBP1, RAD51C, LOC100507557, DGCR8, ATP13A1, C1R, CNOT10, BRK1, MIR133A1, DDX56, KIAA0586, EIF1, PBXIP1, FARP2, ASCC3, NEFH, PPP1R12C, MIR4679-2, GLOD4, ADH6, ATF2, MYPN, PRPS2, HR, PRMT9,
LOC100499489, DHRS4, MAP6, DCN, MIR34C, PVALEF, ARL5A, NRN1L, CLN6, FTCDNL1, BAIAP3, F2RL3, LOC100129917, KIF27, CAV2, CGRRF1, ZNF875, INPP4A, PHPT1, R3HDM2, KCNH1, CD300A, GEMIN2, ATP5MC1, EXOC5,
HS3ST3A1, MIR4707, FOXD1, PRR14L, CHRNA6, IFNGR2, CASP12, MPZL2, API5, MYLK, PITPNC1, NFYB, HDAC2, POLD4, ERO1B, CSNK1G3, HLA-G, GNG3, PKDCC, ATP6V1B2, ARHGAP24, NPPB, MTFR1, OGFR, NKX1-2,
AMBP, ADAM9, MGC16275, COX18, GSDME, ALYREF, NPL, OGA, ELL3, OXSR1, ZFTA, PDE5A, KAT2A, ARRB1, PARP3, MED17, NMT2, PUDP, CFAP36, LCE1F, CCDC178, LYG2, ALS2, AKAP8, KIAA0319L,
MSN, TLCD3B, MEF2A, MIR19A, PM20D2, LOC284648, KIF11, FLJ42393, PAFAH2, ARL14EP, ELP3, PITRM1, NME9, HSPH1, LOC728730, BCL2L1, CNIH1, ASB1, ABHD6, NHLRC2, GJB2, ATP13A2, MROH2B, KCNB1, IFTAP,
MIR2276, LOC145783, ELAVL1, ANKRD9, ERC1, HYAL3, EXOC4, LOC642852, PCYOX1L, CERS6, CFAP69, COA5, ARL16, MRAS, DCUN1D2, MIR3158-2, OR9A2, PREX1, IL17RE, NIBAN3, GLRA3, LOC286367, AQP3, MIR365A, ITGAV,
CEP152, PRKD3, LOC730668, LGALS8-AS1, DBP, BCL2L11, APOOL, IPO11, CEP250, C20orf141, GABBR1, ALOX5, ARHGEF4, MAP3K12, MIB1, MIR3184, FAM89B, IL17A, MCM5, PHC1, LENG8, HEBP2, ADAT1, PIMREG, BAZ2B,
LOC644838, CASC3, ASTE1, FBXL5, ADPRS, C4orf33, GRWD1, DAOA, PADI4, PDE7A, NPHP1, LRRC7, PPM1H, MST1, MID1IP1, LOC554206, PPIP5K2, KPNA5, MIR4458, FEZ2, ESRRA, CAMK2D, PCDHB1, NT5C2, CLEC12B,
MIR767, KDF1, PSMA7, AP2S1, MT1G, MED22, MIR1205, RANBP3L, FBXL14, PODXL, RAD50, MIR30B, PIRT, AP4M1, BLVRB, CYP1A1, IL1B, RAC1, MED13L, PAMR1, FLYWCH2, PSMD13, PRDM13, CD63, P2RX7,
CTSS, LOC401052, MAPDA, MIR4268, ATP6V0E2, APOL6, ORM2, PRKAB2, KMO, DNAJC30, HNF1B, NOTCH2NLA, CAPNS1, CPE, MIR487B, LOC100289650, PLPPR5, ANXA7, CGGBP1, CRTAM, KDM5D, CMC1, GOLGA7, POLE2, LCP1,
MIR4776-2, ATP11A, MIR3185, G3BP1, FABP7, LARP7, GSPT1, NDST2, M1AP, C5orf52, GLIPR1L2, PAFAH1B1, ACKR3, EFHD1, ARID3A, PTPRG, PPP1R14B, CELSR1, LMBRD1, CASD1, DUS1L, CRYZ, ESR2, MSH2, CLTB,
AIF1L, JHY, CPNE1, SVBP, APAF1, KLK4, RFX3, ABCF2, ASB5, OR4C3, ARHGEF26-AS1, PEX14, KRTAP19-7, MICAL1, BRAP, RECQL5, JOSD2, CARD19, MIR3620, PPP4C, ARL2, C1QA, LHX2, MRPL44, LOH12CR2,
CEP164, LRRN4, CDC14A, AQP10, DIS3, MEI1, MRPL46, EMC9, ASB4, ARAF, PRPF18, BCAP31, NAA20, PHF21A, H2BC12, EEF1E1-BLOC1S5, MSRB2, PLS1, CCKAR, LRRC8C-DT, LTBR, CHTF18, PLAGL2, NUP42, CIDECP1,
DCBLD1, FANCG, MOCOS, HLA-L, MIR3621, ARRDC1, DDIAS, NME6, B3GALT6, FERMT3, EPCIP-AS1, CFAP77, ASB16-AS1, NWD1, CFAP184, HOXA10, ANP32A, EIF1AY, DNAH11, CD82, POLR2A, CD37, ATAD5, MIR4492, PMAIP1,
CLPB, CRYBG1, MSANTD3-TMEFF1, CD59, DNAJB11, APCS, CACNA2D3, ELP2, DAGLB, PF4, C11orf91, ISG20, NTMT1, CYFIP1, MCF2L-AS1, MIR378D2, H2AC4, HES3, GTPBP1, KIF18A, COX5B, DCLK2, MS4A10, ACTR5, KRTAP4-5,
CDH15, PKLR, NPC1, HCCAT5, MIR29B1, RAB5A, ACTL6A, P2RX1, LTB4R2, DGCR5, ASGR1, PTPN9, C5orf47, CDK15, C3orf18, CCDC9, LIX1L, RUBCNL, KRTAP2-1, HYMAI, EFR3A, OSMR, DDX6, MIR222, MIR212,
A1BG-AS1, CDK6, ITGAE, IQCK, ACSM1, CAPN5, ETNPPL, OXTR, NT5C3B, LGALSL, ARPC3, HRK, CDK2, IL20RB, AMIGO3, MIR20B, OR11H6, EPG5, TMEM267, COX7A2, OR8B2, NTNG1, EGR2, NUDT12, ACAP3,
LY9, GCNT4, GYPB, C7orf25, CCDC93, PTDSS2, DLEU7, C1RL, GOLM1, COX17, CNPY4, LOC100506713, MAD2L1BP, NUDT3, PIR, CFD, PLIN3, LSM7, LOC338963, CA5BP1, MAPK14, COMMD7, MIR655, JAZF1, ANP32B,
EP400, FBXO17, GNA15, EPHX4, DLG2, GGT1, CASKIN1, BAD, IL1RN, IER2, PRRG4, LRRIQ1, GPHRB, FGFR4, KIAA0319, AUNIP, MRPS10, MAP3K11, MMACHC, MIR191, CDC42EP4, APOLD1, CLDN2, OR52H1, AHCYL1,
INO80, PPM1J, GPC3, MIR2909, RCC1, LCLAT1, PRDX1, DEPDC7, CHD4, KHDC1, ZNG1E, ERMP1, MIR4732, ARMC10, ENO3, MPI, ELMO3, C2orf81, ADAMTS3, MIR376B, DCK, CD81, NOC4L, PHAX, NAA15,
CFAP68, ABHD14A-ACY1, RALYL, CSF1R, KCTD7, MAPK15, PSMB10, JADE3, H3C1, RAB3B, LRR1, MED27, IDI1, MIR4648, HAUS8, B3GNT8, BBS12, RAE1, AP1S2, GPN2, CEP290, PJA1, CCSAP, CYP7B1, MCIDAS,
GON4L, IER3IP1, CPLX2, CAMKK2, FEM1C, HGFAC, GGA1, PCBD1, IARS1, MTMR12, KIDINS220, GPRC6A, PCLO, MAPRE1, CXCL3, PSME3IP1, PLD6, FGL2, DRD5, NEU4, PCYT1B, KDM7A, GALNT18, MIR195, PLXNB3,
PPWD1, CNNM4, FRA10AC1, RAD18, ATP8B2, LY86, PRSS55, MIR4803, FMO5, KLHL32, NEK2, MIR3650, LIPT2, CALCRL, ADH5, KLF10, DDO, MIR21, EPHB1, DMTN, CACYBP, NAGLU, LOC100288911, FAS-AS1, PPM1B,
MIR521-2, DNA2, RFXAP, PTPRR, DHRS4L1, GMNC, GLRA1, LRRC61, KIAA0825, SLC75A1, FKBP2, CHEK1, LINC02860, BOD1L1, PIR-FIGF, COPS3, RB1, ATP6AP2, BANF1, KATNIP, LOC257396, RBBP9, NDUFV2, CDKL2, ARHGEF9,
FBXO43, INO80E, PRKCG, CBR1, DERL2, IFNGR1, IRF7, FABP9, LRRC69, APOA2, DYNC2H1, INAFM1, COL4A4, MORN2, NOB1, DNAJB5, ELAC1, FST, CEBPB, DNAJC13, PPARGC1B, IGF2BP2, ABCC8, MIR125B2, PLSCR3,
PEX3, BCAM, ASB7, FNTA, C19orf47, MT1F, IMPA2, PIK3CG, PKNOX1, MARCHF1, LOC100507053, DOCK4, FLJ31662, MIR1244-1, CTNNBL1, DKFZP434A062, GLRX3, NARS2, POGK, LOC401177, MIR548AD, LRRC40, CAPNS2, DPH6, PRRC1,
CHAF1B, MIR3167, PHAF1, DSP, ERCC4, HOXC6, PIK3CA, LOC646214, C17orf100, FAHD1, PIGG, RBKS, NAA30, BRWD1-AS1, LINC01546, HMGB2, JMJD6, MINK1, NINJ2, HEATR3, LMCD1, RBBP4, HAUS5, NMD3, CDC37L1,
OXLD1, MIR3153, CFDP1, NDUFA8, BHLHE41, TOP6BL, CDKN2B, MNDA, BKGD, ATP5IF1, L3HYPDH, BRI3BP, GRM3, AMT, AHNAK2, PROSER2, CCDC9B, MIR4764, PARP10, MIR3199-2, NMNAT3, FHL2, CLEC14A, MIR4679-1, HDHD3,
MIR4730, CAPZA1, NXPH3, BIN1, BST2, GYPC, ORC5, QPCTL, MIR205HG, C6orf62, CYP27A1, EFNB1, DBF4, PIGU, OR8A1, PCF11, CBX3P2, AGPAT2, DLEU1, PXMP4, APOC3, NFS1, IQCH, GAS2L3, GRN,
FDX1, MBLAC2, PLA2G4F, H4C9, H1-5, ATRN, ACAP2, MACIR, MAD2L2, ETNK1, KPNA7, DMGDH, LIN9, MIR614, ACTL6B, PLAU, MAP2K3, ERRFI1, COX4I1, PIP4K2C, LOC100130452, HELZ2, NBL1, AHDC1, HYOU1,
MSC, BNC2, POC1A, PRDM11, BCL2, KRT81, NYAP2, FOXL2, DDX46, HCRT, HDGFL2, PPDPF, GALNS, KNCN, AOC4P, IL2RG, HPS5, CHGB, FBXW9, CTCF, NRROS, MIR3198-2, GARIN5A, PGPEP1L, FGF5,
JRKL, FBXO5, NOPCHAP1, MIEF1, MKI67, NIPSNAP3A, EXOG, RAB7A, MCRS1, MIR331, KCTD2, CATSPERT, MIR4740, LCAT, LMNB2, CLTCL1, BRWD3, MYOM3, H1-3, C11orf24, ANXA4, CPNE4, PNLIP, GNB1, OTUD6B,
GPATCH2L, ARIH2, ORC3, GSTA2, MEPE, SMIM29, MEFV, FAM174C, KRT36, PTPRU, BCL11A, ATP5F1B, CALHM3, R3HDM1, ANP32A-IT1, HMOX1, CMC2, DHFR2, EXOSC1, MPZL1, MFF, ALG8, DNAAF6, PACSIN1, CDK5RAP3,
ADCK5, CT62, SHISAL1, ISOC1, HSP90AB1, INMT-MINDY4, BPNT1, RAF1, KLF9, FAM120AOS, NECAP1, MIR451B, OPALIN, KNL1, OAS1, AP2M1, BAZ1B, LRRC32, ADGRL1, MIR558, NDUFAF6, CILK1, KRIT1, MOCS2, CLEC2B,
HAS3, PWWP2B, MIR3616, MIR132, PLN, KLHL42, PGD, ABHD5, PHTF2, CARF, MYO18B, CEP170B, CIMAP1D, ITCH, AIMP1, GPR141, FLAD1, HSF1, CLIP1, LETMD1, LOC440600, CFAP206, PSMB4, BBX, ARHGEF16,
MIR4783, GPR75, NARF, LOC648691, GPKOW, POM121, ERBB2, FHIP1A, PRKD2, MAFG, IFI6, DCUN1D5, CRACDL, AP5M1, MIR1243, ATF3, CENPE, EID1, EIF4G2, CNBP, FAR2, ITGB3BP, HSPA4, FLVCR1-DT, LSM5,
EEF2K, F2R, PDPR, ARF5, DUSP19, RAB20, MIR199A2, DIP2A, CRYZL1, FTO, LOC729970, AHNAK, MS4A8, PHF6, FANCE, PLEKHM1, PTCD1, IMMP2L, DNM2, OR5A2, NSMCE3, MED28, DCTN5, POLR3GL, DEGS1,
CFAP119, HEATR5A, ERCC3, CD9, ARFGEF2, PSMC2, INPP5F, PPTC7, PMP22, OTUD4, MTMR3, CLMP, BCCIP, APBB3, MIR944, BCAR1, ACP1, C1orf216, EXD2, NOC3L, KRTAP4-4, ABRAXAS1, RASA4CP, HDAC7, C1GALT1,
PFKL, EXOSC5, PDCL3, E4F1, NPHP3-AS1, NCAM1, CACNG5, IGHMBP2, CDH7, CDC45, FNBP1L, OR2M3, DENND4B, CCDC14, MRPL3, AOC3, MIR4437, PRPF19, NTRK1, RBM7, GBP3, RAB8B, APMAP, KCNA3, ARID1B,
ASPH, CYTH1, POLR2M, PACSIN2, MYLK-AS1, JAG2, NR2C2, ALAS1, PRMT2IP, EVA1A, ACOT7, PSMD8, PLEKHH1, ACSL4, PTDSS1, RBBP7, ARL11, LOC644961, RFWD3, CCDC171, ABI2, CCS, LOC100505622, ABHD17C, CEBPD,
MIR2110, MICALL2, FBLN7, ARSJ, ENOPH1, MIR4435-1, AP4E1, AP4S1, ORC4, MIR4692, IRF2BP2, HELLS, GHRLOS, METTL25, LOC100128164, ERCC6L2, AP3M2, MX2, PARN, EIF6, LURAP1L, CPSF2, RBM14, PDC, CCDC167,
HMMR, COASY, CDC42EP3, CCDC136, NSFL1C, IMMT, CC2D2B, IST1, NELFB, DNAJC19, ACHE, RAB4B, EPB42, BAK1, PLIN2, PEX7, PRRT1, KRTAP5-7, B3GNT4, FNIP2, PANX1, ARL6IP4, HDAC6, PLG, ELAVL3,
CYTH2, AMN1, FOXJ1, HADHA, GPR160, GPT, ANKRD39, MTCP1, CDK11A, GABPA, BCL9L, CRYL1, LOC389332, PIK3C3, KIAA2013, PIGS, RALBP1, CDR2, RCOR1, PPP1R14D, MIR4446, MARCHF2, MIR4710, BICDL1, C16orf86,
MIR4792, NPBWR1, ATAD3A, SIRAL1, RASSF7, FAM53B, MIR1181, ANKRD49, CCL24, RAPGEF1, LOC100289230, PTAR1, APOB, RCN3, CD80, NPHP3, LACC1, NQO1, AVPR1B, CTSB, GOLGA5, CAST, LATS2, NEK1, KLKP1,
CALD1, NOL11, MIR574, LRP1, CAPRIN1, MIR3913-1, POLD3, COP1, COMMD4, GABPB2, GPX8, PLRG1, DISP1, ARHGEF26, MIRLET7A1, AFP, MRPL34, KXD1, BRD3, ATP5MJ, DECR2, CCDC88A, AP2B1, CHD2, AEBP2,
MIR4466, PRR5-ARHGAP8, CCDC183, ACSS2, LIPC, NPFF, MIR569, MIR24-2, MIR22, DMD, MUM1, EPN1, CMYA5, FBXO3, CTSG, LRRC14, LAMP2, PGM2L1, DENND10, MGST3, MYEOV, GNG5, GRAMD1A, ERN1, HAVCR1,
MIR3678, ACP2, NDUFA2, MED4, IFI30, LIFR, PIGT, LPAL2, CLCN6, CLN8, PPP2R5D, ACOT8, RBPMS2, MRPL24, LINC01549, LONRF1, MTIF3, IRGM, BPI, KDM3B, ACTR1B, AFM, EGFEM1P, PRP4K, ABHD10

Gene set: MAFK
v-maf avian musculoaponeurotic fibrosarcoma oncogene homolog K. The developmentally regulated expression of the globin genes depends on upstream regulatory elements termed locus control regions (LCRs). LCRs are associated with powerful enhancer activity that is mediated by the transcription factor NFE2 (nuclear factor erythroid-2). NFE2 recognition sites are also present in the gene promoters of 2 heme biosynthetic enzymes, porphobilinogen deaminase (PBGD; MIM 609806) and ferrochelatase (FECH; MIM 612386). NFE2 DNA-binding activity consists of a heterodimer containing an 18-kD Maf protein (MafF, MafG (MIM 602020), or MafK) and p45 (MIM 601490). Both subunits are members of the activator protein-1 superfamily of basic leucine zipper (bZIP) proteins (see MIM 165160). Maf homodimers suppress transcription at NFE2 sites.[supplied by OMIM, Nov 2008] (NCBI Entrez Gene Database, 7975)
Link: http://www.ncbi.nlm.nih.gov/gene/7975
